Organism: Drosophila melanogaster
Source: Alliance of Genome Resources curated wild-type expression

Genes expressed here (1):
- prt (portabella): (adult stage, immunohistochemistry) PMID:22017990

Further genes annotated to more specific terms (157):
14-3-3epsilon, 14-3-3zeta, 2mit, 5-HT1A, 5-HT1B, 5-HT2A, 5-HT7, Alp4, aop, AstA, AstA-R1, Bsg, bsk, bun, CaMKII, cas, ccb, CG1640, CG1648, CG32066, CG6983, ChAT, cno, cry, CtsF,
cv-c, Cyp6a17, DCP2, Dh31, Dh44, dimm, dlg1, dlp, dnc, Dop1R1, drk, drl, dysc, Ets96B, ey, Fas2, Fas3, fax, Flo2, FMRFa, for, fz2, GABA-B-R2, Gad1, gce,
Gdi, Gfrl, gish, Gprk2, hec, HisCl1, Hmgcr, Hn, homer, Hsp110, hth, IA-2, inc, Inx6, Inx7, kcc, kuz, Lac, Lamp1, lilli, Lkr, lncRNA:let7C, Mef2, Met, mGluR,
Mi-2, Mip, mir-let7, na, NaCP60E, Nep2, Nmdar1, NPF, Npl4, Nrx-IV, Oct-TyrR, orb2, ort, pain, Pax, Pdcd4, Pdfr, pdm3, per, Pits, ple, PMCA, PpD3, Proc, PyK,
Rab1, Rab10, Rab11, Rab14, Rab18, Rab19, Rab2, Rab21, Rab23, Rab26, Rab3, Rab30, Rab35, Rab39, Rab4, Rab5, Rab6, Rab7, Rab8, RabX1, RabX4, RabX6, Rdl, robo1, rsh,
scb, scny, scrib, sgg, SIFa, SLC5A11, Slob, smash, smid, sNPF, sNPF-R, srl, stai, Swip-1, Sytbeta, Tbh, TBPH, Tdc2, TER94, timeout, Tk, TkR99D, Tm1, trio, TrpA1,
Trpgamma, TyrRII, VGAT, VGlut, Vha55, vimar, Vmat

Structure: central body
Region of synaptic neuropil consisting of the fan-shaped body and the ellipsoid body.
Identifier: FBbt:00045020
Synonyms: CB
Parent terms: is a synaptic neuropil domain; part of adult central complex
Child terms with annotated genes: ellipsoid body (116); fan-shaped body (109)
